# RG-7841

Organism: Homo sapiens
Source: DGIdb

Targets (16):
- TUBB8 (tubulin beta 8 class VIII): inhibitor; ChEMBL
- TUBB4A (tubulin beta 4A class IVa): inhibitor; ChEMBL
- TUBB3 (tubulin beta 3 class III): inhibitor; ChEMBL
- TUBA3E (tubulin alpha 3e): inhibitor; ChEMBL
- TUBB2A (tubulin beta 2A class IIa): inhibitor; ChEMBL
- TUBB2B (tubulin beta 2B class IIb): inhibitor; ChEMBL
- TUBA1A (tubulin alpha 1a): inhibitor; ChEMBL
- TUBA3C (tubulin alpha 3c): inhibitor; ChEMBL
- TUBB (tubulin beta class I): inhibitor; ChEMBL
- LY6E (lymphocyte antigen 6 family member E): binder; ChEMBL
- TUBA1B (tubulin alpha 1b): inhibitor; ChEMBL
- TUBA4A (tubulin alpha 4a): inhibitor; ChEMBL
- TUBB6 (tubulin beta 6 class V): inhibitor; ChEMBL
- TUBA1C (tubulin alpha 1c): inhibitor; ChEMBL
- TUBB4B (tubulin beta 4B class IVb): inhibitor; ChEMBL
- TUBB1 (tubulin beta 1 class VI): inhibitor; ChEMBL
